# Aldred syndrome

Organism: Homo sapiens
Source: Enrichr library Rare Diseases AutoRIF Gene Lists
Set type: genes associated with a disease
Resource: https://amp.pharm.mssm.edu/geneshot/

Genes (26):
RP2, PALM, SMAD4, DLX4, GRB10, CAV1, MSH2, HDAC4, BMPR1A, GDF10, COPG2, AMELX, SIX3, CDC73, ENAM, RAI1, CYBB, MAOA, PTEN, DMD, DYM, DLX3, EYA1, SHH, RPGR,
BMP3
